# RP1-80N2.3

Organism: Homo sapiens
Source: miEAA, NPInter mature

microRNAs (6):
hsa-miR-106a-3p hsa-miR-188-3p hsa-miR-219a-5p hsa-miR-382-5p hsa-miR-488-3p hsa-miR-493-5p
